Organism: Homo sapiens
Source: DisGeNET, curated associations
Class: Neoplastic Process

Associated genes (17):
- MET (MET proto-oncogene, receptor tyrosine kinase): score 0.31; CGI; 0 papers
- APC (APC regulator of Wnt signaling pathway): score 0.30; CGI; 0 papers
- ATM (ATM serine/threonine kinase): score 0.30; CGI; 0 papers
- ATR (ATR checkpoint kinase): score 0.30; CGI; 0 papers
- BRAF (B-Raf proto-oncogene, serine/threonine kinase): score 0.30; CGI; 0 papers
- CASP10 (caspase 10): score 0.30; CGI; 0 papers
- CDH1 (cadherin 1): score 0.30; CGI; 0 papers
- KLF6 (KLF transcription factor 6): score 0.30; CGI; 0 papers
- ERBB2 (erb-b2 receptor tyrosine kinase 2): score 0.30; CGI; 0 papers
- ERBB3 (erb-b2 receptor tyrosine kinase 3): score 0.30; CGI; 0 papers
- FGFR2 (fibroblast growth factor receptor 2): score 0.30; CGI; 0 papers
- IRF1 (interferon regulatory factor 1): score 0.30; CGI; 0 papers
- MUTYH (mutY DNA glycosylase): score 0.30; CGI; 0 papers
- PIK3CA (phosphatidylinositol-4,5-bisphosphate 3-kinase catalytic subunit alpha): score 0.30; CGI; 0 papers
- POLE (DNA polymerase epsilon, catalytic subunit): score 0.30; CGI; 0 papers
- AXIN2 (axin 2): score 0.30; CGI; 0 papers
- UBR5 (ubiquitin protein ligase E3 component n-recognin 5): score 0.30; CGI; 0 papers

Disease: Carcinoma in situ of stomach
UMLS: C0154060
